Organism: Homo sapiens
Source: ChEA3 tissue library, lung
Content: genes co-expressed with the factor in samples of this tissue

Co-expressed genes (300):
PTPRD, TMEM132C, MEOX2, SULT1E1, RSPO2, NREP, FREM1, NAALAD2, EPHA7, PEG3, TET1, FREM2, PRSS35, PLP1, PIEZO2, CCDC14, MEX3A, ADGRB3, HECTD2, MACROH2A2, VANGL2, CSRNP3, RAVER2, ZMYM2, RGS7BP,
COL21A1, NYNRIN, COL24A1, ZNF532, TRIM24, FAT3, HS2ST1, ADAM22, GPRASP2, CRMP1, EMID1, CPXM1, SALL2, TOP2B, MEST, FNBP1L, TIA1, EFNB3, KLHL23, CNTN3, GATA5, MIB1, AC240274.1, FBN3, CRISPLD1,
FUBP1, PLPPR4, UNC5C, PHF10, HFM1, HDAC2, DACH1, ZBTB5, HBG2, TUB, ZNF300, PGAP1, TRIL, ZNF84, SH3GL2, CTPS2, WNT2, KDM5B, ZNF334, MARCKSL1, ST8SIA2, FAM171A1, COPG2, GFRA2, APLNR,
MPDZ, HNRNPA1, CNTFR, ZMYM4, VCAN, BCOR, RIMBP2, ZNF704, SOX5, PHC1, SMARCA5, UBTD2, RNF144A, ARHGAP28, TNKS, ZNF423, FAT4, FRAS1, MMP16, ACTL6B, ZKSCAN8, ARHGAP20, STMN1, SMTNL2, PABPC4L,
SLIT1, ADGRL1, ADGRL3, KCNH8, SEPTIN3, SMARCA1, SEMA6C, ADGRL2, ZKSCAN2, MBTD1, JADE3, RP1-152L7.5, PLEKHG4B, SLC7A3, LINGO1, NONO, GNAS, RTL5, PATZ1, TTC3, BTBD3, PSIP1, TCF12, PTH1R, ATAT1,
HES6, ROBO1, EDN3, CAPN6, IPO5, CCNJ, ZMYM3, BEND5, NOTUM, CBFA2T2, GUCY1A2, BEX1, ZNF300P1, LIN7A, LRP6, ADGRG6, ZBTB39, XKR7, SOX11, STOX2, INSM1, ZNF608, ILF3, COL4A5, BTBD17,
B4GALNT4, PLCG1, CLCN5, RBP1, SMARCC1, ROBO2, TPR, PRR36, AC138969.4, CKAP5, PRDM6, CBX5, TMEFF1, NKAIN1, STAB2, NAB1, TMTC4, LYPD6, ZNF248, BMP7, LIFR, TCEAL5, PPM1E, TRIM71, ZNF730,
NFIB, SLC35E2B, TLE2, FOXN4, PTCH1, EGFEM1P, RCOR2, CHD6, MYEF2, PAXBP1, RFX7, KIF1A, ETV5, TUT4, DPY19L3, ZKSCAN1, EIF3E, FGFR2, NCAM1, SOS1, TCAF1, DACT1, HMGN1, NASP, SMO,
MEX3C, ARMCX2, CDK5R2, EXTL2, SSBP3, TLX1, RPL6, LUC7L3, TMEM179, OCA2, KCNC1, TGFB3, AADAT, ZNF618, ATXN7L3B, ZSCAN23, DACT2, HOOK1, ANKRD50, ZNF354C, SF3B1, NKAIN2, ZNF514, RBM26, PLPPR1,
SBK1, SELENOV, KIDINS220, BRSK1, GTF2I, SCAF8, USP51, SETBP1, ATP2B3, CEP57, SMARCD1, REC8, SLC25A36, ASXL3, MDFI, TMEM121B, COL9A3, TP53BP1, KMT5B, GRIA2, QSER1, GOPC, IL17RD, SYP, PRDM11,
PIP4K2B, WNK3, SMAD4, RBBP4, ZNF664, KDM1A, KIF1B, EFS, CCDC8, TMSB15A, SCRT1, ZNRF3, NUP160, FAM166AP3, ZC3H11A, PLEKHG5, HCN3, KIF5A, DZIP1, TMEM151B, GTF2IP4, CHST2, SMAD9, VWA5B2, RAB39A,
PDS5B, ZNF318, PBRM1, CBX1, HMGN2, SCAMP5, ZNF135, LRFN5, SLC16A9, CCDC92B, LRP4, RHBDL3, MED12, ZFTA, SEMA3E, CAPRIN1, TMEM178B, EIF3L, PTK7, ITGA9, MFAP2, PRP4K, SETD5, KIF5C, ELOVL2

Transcription factor: ZNF711 (ZFX family zinc finger ZNF711)
